GO term: helicase activity
Species: Aspergillus nidulans FGSC A4
Database: Gene Ontology annotations
Description: Catalysis of the reaction: ATP + H2O = ADP + phosphate, to drive the unwinding of a DNA or RNA helix.
Identifier: GO:0004386
Synonyms: ATP-dependent helicase activity
Parent terms: is a nucleic acid conformation isomerase activity; is a catalytic activity, acting on a nucleic acid; is a ATP-dependent activity
Child terms with annotated genes: DNA helicase activity (29); RNA helicase activity (39); DNA/RNA helicase activity (4)
Aspect: molecular function
Evidence codes: IBA biological aspect of ancestor; IEA electronic annotation

Genes annotated directly: enables, IBA (7):
ANIA_06585 ANIA_00133 ANIA_05827 ANIA_06085 ANIA_05839 ANIA_02138 ANIA_01363

Genes annotated directly: enables, IEA (13):
ANIA_00646 ANIA_02087 ANIA_03653 ANIA_03797 ANIA_04432 ANIA_04669 ANIA_07014 ANIA_07246 ANIA_07652 ANIA_07994 ANIA_09436 ANIA_10497 chl1

Further genes annotated to more specific terms (50):
- ANIA_00228 (MCM DNA helicase complex subunit MCM6)
- ANIA_00637 (putative ATP-dependent RNA helicase DBP6)
- ANIA_00894 (ATP-dependent RNA helicase helA)
- ANIA_02491 (MCM DNA helicase complex subunit MCM2)
- ANIA_02739 (DEAD/DEAH box helicase)
- ANIA_03223 (6-phosphofructo-1-kinase)
- ANIA_04032 (putative mRNA splicing factor RNA helicase (Prp16))
- ANIA_04412 (ATP-dependent RNA helicase MTR4)
- ANIA_04721 (putative RNA helicase-like splicing factor (HRH1))
- ANIA_04723 (ATP-dependent RNA helicase SUV3)
- ANIA_05092 (uncharacterized protein)
- ANIA_05278 (uncharacterized protein)
- ANIA_05514 (putative DEAD/DEAH box DNA helicase (Mer3))
- ANIA_05617 (ssDNA-dependent ATPase MGS1)
- ANIA_05623 (DEAD/DEAH box helicase)
- ANIA_05992 (mini-chromosome maintenance complex protein 7)
- ANIA_06007 (SKI complex RNA helicase subunit SKI2)
- ANIA_06070 (MCM DNA helicase complex subunit MCM4)
- ANIA_06707 (double-stranded DNA-dependent ATPase)
- ANIA_08201 (TFIIH/NER complex ATPase/helicase subunit SSL2)
- ANIA_10194 (ATP-dependent RNA helicase BRR2)
- ANIA_10757 (ATP-dependent 3'-5' DNA helicase)
- dbp10
- dbp2
- dbp3 (RNA-dependent ATPase DBP3)
- dbp4 (RNA-dependent ATPase HCA4)
- dbp5 (ATP-dependent RNA helicase DBP5)
- dbp7 (putative ATP-dependent RNA helicase)
- dbp8 (ATP-dependent RNA helicase dbp8)
- dbp9 (ATP-dependent DNA/RNA helicase)
- ded1
- dhh1 (DExD/H-box ATP-dependent RNA helicase DHH1)
- drs1 (putative ATP-dependent RNA helicase DRS1)
- fal1
- has1 (ATP-dependent RNA helicase HAS1)
- ku70
- ku80
- mak5 (putative ATP-dependent RNA helicase mak5)
- mph1 (3'-5' DNA helicase)
- mrh4 (ATP-dependent RNA helicase)
- pif1
- prp28 (mRNA splicing protein PRP28)
- prp5
- rok1 (RNA-dependent ATPase ROK1)
- rrp3 (RNA-dependent ATPase rrp3)
- rvb1 (RuvB family ATP-dependent DNA helicase pontin)
- rvb2 (RuvB family ATP-dependent DNA helicase reptin)
- spb4 (putative ATP-dependent RNA helicase spb4)
- sub2
- tif1 (translation initiation factor tif1)
